microRNA set: negative regulation of cytokine production involved in immune response (GO:0002719)
Species: Homo sapiens
Database: miEAA, GO Annotations indirect mature

microRNAs (54):
hsa-miR-503-3p, hsa-miR-3663-3p, hsa-miR-3202, hsa-miR-329-3p, hsa-miR-4740-3p, hsa-miR-1289, hsa-miR-6088, hsa-miR-135b-5p, hsa-miR-3135b, hsa-miR-431-5p, hsa-miR-3941, hsa-miR-194-5p, hsa-miR-627-3p, hsa-miR-143-3p, hsa-miR-362-3p, hsa-miR-4294, hsa-miR-6869-5p, hsa-miR-3198, hsa-miR-3179, hsa-miR-558, hsa-miR-4789-3p, hsa-miR-1252-3p, hsa-miR-130a-3p, hsa-miR-190a-3p, hsa-miR-203a-3p,
hsa-miR-4309, hsa-let-7c-5p, hsa-miR-98-5p, hsa-miR-3158-5p, hsa-miR-5011-5p, hsa-miR-452-5p, hsa-miR-4770, hsa-miR-24-3p, hsa-miR-4789-5p, hsa-miR-125b-5p, hsa-miR-135a-5p, hsa-miR-8485, hsa-miR-4708-5p, hsa-miR-603, hsa-miR-34a-5p, hsa-miR-181d-3p, hsa-miR-335-3p, hsa-miR-5196-5p, hsa-miR-4747-5p, hsa-miR-19a-3p, hsa-miR-106a-5p, hsa-miR-6722-5p, hsa-miR-1305, hsa-miR-377-3p, hsa-miR-3662,
hsa-miR-4775, hsa-miR-187-3p, hsa-miR-17-5p, hsa-miR-924
